Bothrops pictus: curated Gene Ontology annotations
Source: UniProt-GOA
Evidence codes: EXP inferred from experiment

L-amino-acid oxidase activity (molecular function, GO:0001716)
- X2L4E2 (L-amino acid oxidase): enables, EXP PMID:29024770

extracellular region (cellular component, GO:0005576)
- X2L4E2: located in, EXP PMID:29024770
